Relations of Homo sapiens HNRNPL in curated interaction databases, through Pathway Commons (part 2 of 3)

HNRNPL interacts with HSPA5 (BioGRID) [PMID 22939629]; HSPA6 (BioGRID) [PMID 35831314]; HSPA7 (BioGRID) [PMID 35831314]; HSPA8 (BioGRID) [PMID 32687490, 35831314]; HSPA9 (BioGRID) [PMID 26344197, 35831314]; HSPBP1 (BioGRID) [PMID 26344197]; HSPD1 (BioGRID) [PMID 35831314]; HTT (BioGRID) [PMID 28611215]; HUWE1 (BioGRID) [PMID 28611215]; HYKK (BioGRID) [PMID 28611215]; ICA1L (BioGRID) [PMID 28611215]; IDE (BioGRID) [PMID 28611215]; IFI16 (BioGRID) [PMID 31665637]; IFI44L (HPRD) [PMID 15848144]; IFIT2 (IntAct/BioGRID) [PMID 21642987]; IFIT3 (IntAct/BioGRID) [PMID 21642987]; IFRD1 (BioGRID) [PMID 28611215]; IFT122 (BioGRID) [PMID 28611215]; IGF1 (BioGRID) [PMID 28611215]; IGF1R (BioGRID) [PMID 28611215]; IGF2 (BioGRID) [PMID 28611215]; IGF2BP1 (BioGRID) [PMID 35271311]; IGF2BP2 (BioGRID) [PMID 35271311]; IGF2BP3 (BioGRID) [PMID 29212181, 35271311]; IGSF9 (BioGRID) [PMID 28611215].
HNRNPL interacts with IGSF9B (BioGRID) [PMID 28611215]; IKZF1 (BioGRID) [PMID 35583604]; IKZF3 (BioGRID) [PMID 35583604]; IL17REL (BioGRID) [PMID 28611215]; IL6R (BioGRID) [PMID 28611215]; IL7R (BioGRID) [PMID 23151878]; ILF2 (BioGRID) [PMID 35271311, 35831314]; ILF3 (IntAct/DIP/BioGRID) [PMID 23976881, 35271311, 35831314]; ILK (IntAct) [PMID 17353931]; IMMP2L (BioGRID) [PMID 28611215]; IMPA2 (BioGRID) [PMID 28611215]; INF2 (BioGRID) [PMID 28611215]; INKA2 (BioGRID) [PMID 28611215]; INPP4A (BioGRID) [PMID 28611215]; INPP5A (BioGRID) [PMID 28611215]; INS (BioGRID) [PMID 32457219]; INSR (BioGRID) [PMID 28611215]; INTS2 (BioGRID) [PMID 28611215]; INTS3 (BioGRID) [PMID 28611215]; INTS6 (BioGRID) [PMID 28611215]; INTS8 (BioGRID) [PMID 28611215]; INTU (BioGRID) [PMID 28611215]; INVS (BioGRID) [PMID 28611215]; IPW (BioGRID) [PMID 28611215]; IQCN (BioGRID) [PMID 28611215].
HNRNPL interacts with IQGAP1 (BioGRID) [PMID 35831314]; ISG15 (BioGRID) [PMID 16009940, 33024031]; ITCH (BioGRID) [PMID 16055720, 28611215]; ITFG1 (BioGRID) [PMID 25437307, 28611215]; ITGA4 (BioGRID) [PMID 22623428]; ITGB1 (BioGRID) [PMID 28611215]; ITGB5 (BioGRID) [PMID 28611215]; ITPK1 (BioGRID) [PMID 28611215]; ITPKB (BioGRID) [PMID 28611215]; IVNS1ABP (BioGRID) [PMID 23825951]; JADE2 (BioGRID) [PMID 28611215]; JAG2 (BioGRID) [PMID 28611215]; JAK2 (BioGRID) [PMID 28611215]; JMJD1C (BioGRID) [PMID 28611215]; JMJD6 (IntAct) [PMID 24498420]; JOSD2 (BioGRID) [PMID 28611215]; JPX (BioGRID) [PMID 28611215]; JUN (IntAct) [PMID 25609649]; KANSL3 (BioGRID) [PMID 28611215]; KARS1 (BioGRID) [PMID 35831314]; KAT6A (BioGRID) [PMID 28611215]; KAT6B (BioGRID) [PMID 28611215]; KATNAL1 (BioGRID) [PMID 28611215]; KATNIP (BioGRID) [PMID 28611215]; KBTBD3 (BioGRID) [PMID 28611215].
HNRNPL interacts with KCND3 (BioGRID) [PMID 28611215]; KCNH5 (IntAct/BioGRID) [PMID 30021884]; KCNH8 (BioGRID) [PMID 28611215]; KCNIP2 (BioGRID) [PMID 28611215]; KCNIP3 (BioGRID) [PMID 28611215]; KCNJ3 (BioGRID) [PMID 28611215]; KCNMA1 (BioGRID) [PMID 28611215]; KCNN2 (BioGRID) [PMID 28611215]; KCNQ5 (BioGRID) [PMID 28611215]; KCTD10 (BioGRID) [PMID 31280863]; KDELR2 (BioGRID) [PMID 28611215]; KDF1 (BioGRID) [PMID 32239614]; KDM2A (BioGRID) [PMID 28611215]; KDM4B (BioGRID) [PMID 28611215]; KDM6A (BioGRID) [PMID 28611215]; KHDRBS1 (BioGRID) [PMID 35271311]; KHDRBS2 (BioGRID) [PMID 17643375]; KIAA0232 (BioGRID) [PMID 28611215]; KIAA1217 (BioGRID) [PMID 28611215]; KIAA1328 (BioGRID) [PMID 28611215]; KIAA1671 (BioGRID) [PMID 28611215]; KIDINS220 (BioGRID) [PMID 28611215]; KIF14 (BioGRID) [PMID 31586073]; KIF1A (BioGRID) [PMID 28611215]; KIF1B (BioGRID) [PMID 28611215].
HNRNPL interacts with KIF20A (BioGRID) [PMID 31586073]; KIF23 (BioGRID) [PMID 31586073]; KIF5C (BioGRID) [PMID 28611215]; KIZ (BioGRID) [PMID 28611215]; KLF7 (BioGRID) [PMID 28611215]; KLF8 (BioGRID) [PMID 28611215]; KLHL23 (BioGRID) [PMID 28611215]; KLHL26 (BioGRID) [PMID 28611215]; KLHL29 (BioGRID) [PMID 28611215]; KLHL9 (BioGRID) [PMID 28611215]; KLK4 (BioGRID) [PMID 28611215]; KLKP1 (BioGRID) [PMID 28611215]; KMT2C (BioGRID) [PMID 28611215]; KNDC1 (BioGRID) [PMID 28611215]; KPNA1 (BioGRID) [PMID 28611215]; KPNA5 (IntAct) [PMID 22810585]; KRCC1 (BioGRID) [PMID 28611215]; KSR2 (BioGRID) [PMID 28611215]; KYAT3 (BioGRID) [PMID 28611215]; L1TD1 (IntAct) [PMID 25702638]; L2HGDH (BioGRID) [PMID 28611215]; LAMA3 (BioGRID) [PMID 28611215]; LARP1 (BioGRID) [PMID 28611215]; LARP4 (BioGRID) [PMID 28611215]; LARP7 (BioGRID) [PMID 29845934].
HNRNPL interacts with LATS2 (BioGRID) [PMID 28611215]; LCOR (BioGRID) [PMID 28611215]; LDB1 (BioGRID) [PMID 28611215]; LEMD3 (BioGRID) [PMID 35831314]; LENG8 (BioGRID) [PMID 35271311]; LGALS1 (BioGRID) [PMID 26344197]; LHPP (BioGRID) [PMID 28611215]; LIMCH1 (BioGRID) [PMID 28611215]; LIMD1 (BioGRID) [PMID 28611215]; LIN28A (IntAct) [PMID 34816099]; LIN52 (BioGRID) [PMID 28611215]; LINC00467 (BioGRID) [PMID 28611215]; LINC00624 (BioGRID) [PMID 36252997]; LINC01194 (BioGRID) [PMID 28611215]; LINC02910 (BioGRID) [PMID 28611215]; LMBR1 (BioGRID) [PMID 28611215]; LMF1 (BioGRID) [PMID 28611215]; LMLN (BioGRID) [PMID 28611215]; LMNA (BioGRID) [PMID 25948554]; LMNB1 (BioGRID) [PMID 35271311, 35831314]; LOXL2 (BioGRID) [PMID 28611215]; LPAR3 (BioGRID) [PMID 28611215]; LPCAT3 (BioGRID) [PMID 28611215]; LPP (BioGRID) [PMID 22939629, 28611215]; LRBA (BioGRID) [PMID 28611215].
HNRNPL interacts with LRCH3 (BioGRID) [PMID 28611215]; LRFN2 (BioGRID) [PMID 28611215]; LRP1 (BioGRID) [PMID 28611215]; LRP5 (BioGRID) [PMID 28611215]; LRP8 (BioGRID) [PMID 28611215]; LRPAP1 (BioGRID) [PMID 35831314]; LRPPRC (BioGRID) [PMID 28611215, 32877691, 35271311]; LRRC1 (BioGRID) [PMID 28611215]; LRRC27 (BioGRID) [PMID 28611215]; LRRC37BP1 (BioGRID) [PMID 28611215]; LRRC41 (BioGRID) [PMID 28611215]; LRRC7 (BioGRID) [PMID 28611215]; LRRC8D (BioGRID) [PMID 28611215]; LRRK2 (IntAct) [PMID 31046837]; LRRN1 (BioGRID) [PMID 28611215]; LSM14A (BioGRID) [PMID 22939629, 28611215, 35271311]; LSM7 (BioGRID) [PMID 28611215]; LSS (BioGRID) [PMID 28611215]; LTBR (BioGRID) [PMID 28611215]; LUC7L (BioGRID) [PMID 28611215]; LUC7L3 (BioGRID) [PMID 28611215]; LUZP2 (BioGRID) [PMID 28611215]; LYRM7 (BioGRID) [PMID 28611215]; LZTS2 (BioGRID) [PMID 28611215]; MACF1 (BioGRID) [PMID 28611215].
HNRNPL interacts with MACROD1 (BioGRID) [PMID 28611215]; MACROH2A1 (BioGRID) [PMID 28611215]; MACROH2A2 (BioGRID) [PMID 28611215]; MAD1L1 (BioGRID) [PMID 28611215]; MAEA (BioGRID) [PMID 28611215]; MAF (BioGRID) [PMID 28611215]; MAGI1 (BioGRID) [PMID 28611215]; MAGI3 (BioGRID) [PMID 28611215]; MAGOH (BioGRID) [PMID 23084401]; MALT1 (BioGRID) [PMID 28611215]; MAML3 (BioGRID) [PMID 28611215]; MAN1B1 (BioGRID) [PMID 28611215]; MAN1C1 (BioGRID) [PMID 28611215]; MAN2B2 (BioGRID) [PMID 28611215]; MAOA (BioGRID) [PMID 28611215]; MAP1B (BioGRID) [PMID 28611215, 35777956]; MAP1LC3A (IntAct) [PMID 20562859]; MAP1LC3B (IntAct) [PMID 20562859]; MAP2 (BioGRID) [PMID 28611215]; MAP2K2 (BioGRID) [PMID 28611215]; MAP2K3 (BioGRID) [PMID 28611215]; MAP3K12 (BioGRID) [PMID 28611215]; MAP3K2 (BioGRID) [PMID 28611215]; MAP4 (BioGRID) [PMID 28611215, 35831314]; MAPK6 (BioGRID) [PMID 28611215].
HNRNPL interacts with MAPK8IP3 (BioGRID) [PMID 28611215]; MAPKAPK2 (BioGRID) [PMID 28611215]; MAPT (IntAct/BioGRID) [PMID 26269332, 28611215, 35063084]; MARCHF1 (BioGRID) [PMID 28611215]; MARK3 (BioGRID) [PMID 28611215]; MARS1 (BioGRID) [PMID 28611215]; MAST1 (BioGRID) [PMID 28611215]; MATCAP1 (BioGRID) [PMID 28611215]; MATR3 (IntAct/BioGRID) [PMID 26496610, 29884807, 35271311]; MBD5 (BioGRID) [PMID 28611215, 36180891]; MBD6 (BioGRID) [PMID 36180891]; MBLAC2 (BioGRID) [PMID 28611215]; MBNL1 (BioGRID) [PMID 21900255, 28611215]; MBNL2 (BioGRID) [PMID 28611215]; MBP (BioGRID) [PMID 28611215]; MBTPS1 (BioGRID) [PMID 28611215]; MCCC2 (BioGRID) [PMID 28611215]; MCF2L (BioGRID) [PMID 28611215]; MCM2 (BioGRID) [PMID 25963833]; MCM8 (BioGRID) [PMID 28611215]; MCPH1 (BioGRID) [PMID 28611215]; MCTP2 (BioGRID) [PMID 28611215]; MDH2 (BioGRID) [PMID 32877691]; MDM4 (BioGRID) [PMID 28611215]; ME2 (BioGRID) [PMID 28611215].
HNRNPL interacts with MED27 (BioGRID) [PMID 28611215]; MEF2A (BioGRID) [PMID 28611215]; MEGF6 (BioGRID) [PMID 28611215]; MEIS3 (BioGRID) [PMID 28611215]; METTL15 (BioGRID) [PMID 28611215, 32877691]; METTL17 (BioGRID) [PMID 32877691]; METTL22 (BioGRID) [PMID 24140279]; MGLL (BioGRID) [PMID 28611215]; MGRN1 (BioGRID) [PMID 28611215]; MIA3 (BioGRID) [PMID 28611215]; MICAL2 (BioGRID) [PMID 28611215]; MICAL3 (BioGRID) [PMID 28611215]; MICOS10 (BioGRID) [PMID 28611215]; MICU1 (BioGRID) [PMID 28611215]; MID2 (BioGRID) [PMID 28611215]; MINK1 (BioGRID) [PMID 28611215]; MIPOL1 (BioGRID) [PMID 28611215]; MIR1-1 (BioGRID) [PMID 28431233]; MIR1-2 (BioGRID) [PMID 28431233]; MIR106A (BioGRID) [PMID 28431233]; MIR106B (BioGRID) [PMID 28431233]; MIR107 (BioGRID) [PMID 28431233]; MIR10B (BioGRID) [PMID 28431233]; MIR122 (BioGRID) [PMID 28431233]; MIR128-1 (BioGRID) [PMID 28431233].
HNRNPL interacts with MIR128-2 (BioGRID) [PMID 28431233]; MIR138-1 (BioGRID) [PMID 28431233]; MIR138-2 (BioGRID) [PMID 28431233]; MIR140 (BioGRID) [PMID 28431233]; MIR141 (BioGRID) [PMID 28431233]; MIR143 (BioGRID) [PMID 28431233]; MIR145 (BioGRID) [PMID 28431233]; MIR155 (BioGRID) [PMID 28431233]; MIR15A (BioGRID) [PMID 28431233]; MIR15B (BioGRID) [PMID 28431233]; MIR16-1 (BioGRID) [PMID 28431233]; MIR16-2 (BioGRID) [PMID 28431233]; MIR17 (BioGRID) [PMID 28431233]; MIR18A (BioGRID) [PMID 28431233]; MIR18B (BioGRID) [PMID 28431233]; MIR199A1 (BioGRID) [PMID 28431233]; MIR199A2 (BioGRID) [PMID 28431233]; MIR19A (BioGRID) [PMID 28431233]; MIR19B1 (BioGRID) [PMID 28431233]; MIR19B2 (BioGRID) [PMID 28431233]; MIR200A (BioGRID) [PMID 28431233]; MIR200B (BioGRID) [PMID 28431233]; MIR200C (BioGRID) [PMID 28431233]; MIR205 (BioGRID) [PMID 28431233]; MIR206 (BioGRID) [PMID 28431233].
HNRNPL interacts with MIR20A (BioGRID) [PMID 28431233]; MIR20B (BioGRID) [PMID 28431233]; MIR21 (BioGRID) [PMID 28431233]; MIR214 (BioGRID) [PMID 28431233]; MIR221 (BioGRID) [PMID 28431233]; MIR222 (BioGRID) [PMID 28431233]; MIR23B (BioGRID) [PMID 28611215]; MIR25 (BioGRID) [PMID 28431233]; MIR29A (BioGRID) [PMID 28431233]; MIR29B1 (BioGRID) [PMID 28431233]; MIR29B2 (BioGRID) [PMID 28431233]; MIR29C (BioGRID) [PMID 28431233]; MIR31 (BioGRID) [PMID 28431233]; MIR34A (BioGRID) [PMID 28431233]; MIR34B (BioGRID) [PMID 28431233]; MIR34C (BioGRID) [PMID 28431233]; MIR363 (BioGRID) [PMID 28431233]; MIR429 (BioGRID) [PMID 28431233]; MIR451A (BioGRID) [PMID 28431233]; MIR570 (BioGRID) [PMID 28611215]; MIR7-2 (BioGRID) [PMID 28431233]; MIR7-3 (BioGRID) [PMID 28431233]; MIR9-1 (BioGRID) [PMID 28431233]; MIR9-2 (BioGRID) [PMID 28431233]; MIR9-3 (BioGRID) [PMID 28431233].
HNRNPL interacts with MIR92A1 (BioGRID) [PMID 28431233]; MIR92A2 (BioGRID) [PMID 28431233]; MIR93 (BioGRID) [PMID 28431233]; MIR98 (BioGRID) [PMID 28431233]; MIR99AHG (BioGRID) [PMID 28611215]; MIRLET7A1 (BioGRID) [PMID 28431233]; MIRLET7A2 (BioGRID) [PMID 28431233]; MIRLET7A3 (BioGRID) [PMID 28431233]; MIRLET7B (BioGRID) [PMID 28431233]; MIRLET7C (BioGRID) [PMID 28431233]; MIRLET7D (BioGRID) [PMID 28431233]; MIRLET7E (BioGRID) [PMID 28431233]; MIRLET7F1 (BioGRID) [PMID 28431233]; MIRLET7F2 (BioGRID) [PMID 28431233]; MIRLET7G (BioGRID) [PMID 28431233]; MIRLET7I (BioGRID) [PMID 28431233]; MKI67 (HPRD) [PMID 15848144]; MKLN1 (BioGRID) [PMID 28611215]; MLPH (BioGRID) [PMID 28611215]; MME (BioGRID) [PMID 28611215]; MMP16 (BioGRID) [PMID 28611215]; MOCOS (BioGRID) [PMID 28611215]; MORN1 (BioGRID) [PMID 28611215]; MPV17 (BioGRID) [PMID 22939629]; MRPL1 (BioGRID) [PMID 35271311].
HNRNPL interacts with MRPL11 (BioGRID) [PMID 32877691]; MRPL41 (BioGRID) [PMID 26344197, 35271311]; MRPL42 (BioGRID) [PMID 28611215]; MRPL58 (BioGRID) [PMID 32877691]; MRPS10 (BioGRID) [PMID 35271311]; MRPS12 (BioGRID) [PMID 32877691]; MRPS17 (BioGRID) [PMID 35271311]; MRPS23 (BioGRID) [PMID 35271311]; MRPS26 (BioGRID) [PMID 32877691]; MRPS28 (BioGRID) [PMID 35271311]; MRPS30 (BioGRID) [PMID 35271311]; MRPS31 (BioGRID) [PMID 35271311]; MRPS34 (BioGRID) [PMID 35271311]; MRPS35 (BioGRID) [PMID 35271311]; MRRF (BioGRID) [PMID 32877691]; MRTFB (BioGRID) [PMID 28611215]; MSH5 (BioGRID) [PMID 28611215]; MSI2 (BioGRID) [PMID 28611215]; MSRA (BioGRID) [PMID 28611215]; MTA3 (BioGRID) [PMID 28611215]; MTARC1 (BioGRID) [PMID 28611215]; MTCL2 (BioGRID) [PMID 28611215]; MTERF3 (BioGRID) [PMID 32877691]; MTG2 (BioGRID) [PMID 32877691]; MTIF2 (BioGRID) [PMID 32877691].
HNRNPL interacts with MTIF3 (BioGRID) [PMID 32877691]; MTRES1 (BioGRID) [PMID 32877691]; MTREX (BioGRID) [PMID 35271311]; MTRF1 (BioGRID) [PMID 32877691]; MTRF1L (BioGRID) [PMID 32877691]; MTRFR (BioGRID) [PMID 32877691]; MYC (BioGRID) [PMID 29467282, 35013218, 36424410]; MYCBP2 (BioGRID) [PMID 28611215]; MYCN (BioGRID) [PMID 35013218]; MYD88 (BioGRID) [PMID 28611215]; MYH10 (BioGRID) [PMID 28611215]; MYH14 (BioGRID) [PMID 28611215]; MYO5A (BioGRID) [PMID 28611215]; MYO6 (BioGRID) [PMID 28611215]; MYO9A (BioGRID) [PMID 28611215]; MYRIP (BioGRID) [PMID 28611215]; MYT1 (BioGRID) [PMID 28611215]; MYZAP (HPRD) [PMID 16055720]; NAA50 (BioGRID) [PMID 26344197]; NAALADL2 (BioGRID) [PMID 28611215]; NACC2 (BioGRID) [PMID 28611215]; NADSYN1 (BioGRID) [PMID 28611215]; NAIP (BioGRID) [PMID 28611215]; NAPA (IntAct/BioGRID) [PMID 28611215, 28877994]; NAPG (IntAct) [PMID 28877994].
HNRNPL interacts with NARS1 (BioGRID) [PMID 26344197]; NAT10 (BioGRID) [PMID 28611215]; NAV1 (BioGRID) [PMID 28611215]; NAXD (BioGRID) [PMID 28611215]; NBEAP1 (BioGRID) [PMID 28611215]; NBPF1 (BioGRID) [PMID 28611215]; NBR1 (BioGRID) [PMID 28611215]; NCAM2 (BioGRID) [PMID 28611215]; NCBP1 (IntAct/BioGRID) [PMID 32960270, 35831314]; NCBP2 (IntAct) [PMID 32960270]; NCBP3 (IntAct) [PMID 32960270]; NCDN (BioGRID) [PMID 28611215]; NCK2 (BioGRID) [PMID 28611215]; NCL (BioGRID/HPRD) [PMID 15848144, 35831314]; NCOA2 (BioGRID) [PMID 28611215]; NCOR2 (BioGRID) [PMID 28611215]; NCS1 (BioGRID) [PMID 28611215]; NDN (IntAct/BioGRID) [PMID 32529326]; NDRG1 (BioGRID) [PMID 28611215]; NDUFB5 (BioGRID) [PMID 28611215]; NDUFB8 (BioGRID) [PMID 28611215]; NDUFS3 (BioGRID) [PMID 28611215]; NDUFS7 (BioGRID) [PMID 28611215]; NECTIN2 (BioGRID) [PMID 28611215]; NEDD1 (BioGRID) [PMID 28611215].
HNRNPL interacts with NEDD4 (BioGRID/HPRD) [PMID 16055720]; NEDD4L (BioGRID) [PMID 28611215]; NEIL1 (BioGRID) [PMID 28611215]; NEK4 (IntAct/BioGRID) [PMID 25798074]; NEK6 (BioGRID) [PMID 28611215]; NEK9 (BioGRID) [PMID 28611215]; NEMF (BioGRID) [PMID 28611215]; NETO1 (BioGRID) [PMID 28611215]; NF2 (BioGRID) [PMID 28611215]; NFASC (BioGRID) [PMID 28611215]; NFAT5 (BioGRID) [PMID 28611215]; NFATC1 (BioGRID) [PMID 28611215]; NFIA (BioGRID) [PMID 28611215]; NFIB (BioGRID) [PMID 28611215]; NFIC (BioGRID) [PMID 28611215]; NFIX (BioGRID) [PMID 28611215]; NGB (BioGRID) [PMID 31405213]; NGEF (BioGRID) [PMID 28611215]; NGRN (BioGRID) [PMID 32877691]; NHSL3 (BioGRID) [PMID 28611215]; NIT2 (BioGRID) [PMID 28611215]; NLGN2 (BioGRID) [PMID 28611215]; NLGN3 (BioGRID) [PMID 28611215]; NLGN4Y (BioGRID) [PMID 28611215]; NLK (BioGRID) [PMID 28611215].
HNRNPL interacts with NLRC5 (BioGRID) [PMID 28611215]; NMI (BioGRID) [PMID 35831314]; NMNAT2 (BioGRID) [PMID 28611215]; NOLC1 (HPRD) [PMID 15848144]; NONO (HPRD) [PMID 15848144]; NOP2 (HPRD) [PMID 15848144]; NOTCH2 (BioGRID) [PMID 28611215]; NOTCH2NLA (BioGRID) [PMID 28611215]; NOTCH3 (BioGRID) [PMID 28611215]; NPAS2 (BioGRID) [PMID 28611215]; NPEPPS (BioGRID) [PMID 28611215]; NPLOC4 (BioGRID) [PMID 22939629, 26344197, 28611215]; NPM1 (HPRD) [PMID 15848144]; NQO2 (BioGRID) [PMID 28611215]; NR2C2 (BioGRID) [PMID 30463901]; NR4A1 (BioGRID) [PMID 33087562]; NRF1 (BioGRID) [PMID 28611215]; NRG3 (BioGRID) [PMID 28611215]; NRIP1 (BioGRID) [PMID 28611215]; NRP1 (BioGRID) [PMID 28611215]; NSD2 (BioGRID) [PMID 28611215]; NSMAF (BioGRID) [PMID 28611215]; NSMCE2 (BioGRID) [PMID 28611215]; NSRP1 (BioGRID) [PMID 28611215, 35831314]; NSUN5P1 (BioGRID) [PMID 28611215].
HNRNPL interacts with NT5C2 (BioGRID) [PMID 28611215]; NTF3 (BioGRID) [PMID 28611215]; NTN1 (BioGRID) [PMID 28611215]; NTRK1 (BioGRID) [PMID 25921289]; NUCB2 (BioGRID) [PMID 28611215]; NUDCD2 (BioGRID) [PMID 32665550]; NUDCD3 (BioGRID) [PMID 28611215]; NUDT21 (HPRD) [PMID 16055720]; NUMB (BioGRID) [PMID 28611215]; NUMBL (BioGRID) [PMID 28611215]; NUP210 (BioGRID) [PMID 28611215]; NUP42 (BioGRID) [PMID 33961781]; NUP50 (BioGRID) [PMID 35831314]; NUPR1 (BioGRID) [PMID 32780723]; NXN (BioGRID) [PMID 28611215]; NXPH4 (BioGRID) [PMID 28611215]; OBSCN (BioGRID) [PMID 28611215]; OBSL1 (BioGRID) [PMID 24711643]; ODF2L (BioGRID) [PMID 28611215]; OGDH (BioGRID) [PMID 28611215]; OGT (BioGRID) [PMID 28611215, 32994395]; OLFM2 (BioGRID) [PMID 28611215]; OPRL1 (BioGRID) [PMID 28611215]; OR51E2 (BioGRID) [PMID 28611215]; OS9 (BioGRID) [PMID 28611215].
HNRNPL interacts with OSBPL5 (BioGRID) [PMID 28611215]; OSBPL9 (BioGRID) [PMID 28611215]; OSTF1 (BioGRID) [PMID 28611215]; OXER1 (BioGRID) [PMID 28611215]; OXSR1 (BioGRID) [PMID 28611215]; P2RX6 (BioGRID) [PMID 28611215]; PABPC1 (BioGRID) [PMID 29395067, 35831314]; PABPC4 (BioGRID) [PMID 35831314]; PABPN1 (BioGRID) [PMID 35271311, 35831314]; PACRG (BioGRID) [PMID 28611215]; PACS1 (BioGRID) [PMID 28611215]; PAGE4 (BioGRID) [PMID 32698014]; PAICS (BioGRID) [PMID 35831314]; PAIP1 (BioGRID) [PMID 33961781]; PAK2 (BioGRID) [PMID 35831314]; PAK3 (BioGRID) [PMID 28611215]; PAK4 (IntAct) [PMID 29100370]; PALS2 (BioGRID) [PMID 28611215]; PAM16 (BioGRID) [PMID 28611215]; PAN3 (BioGRID) [PMID 28611215]; PANK4 (BioGRID) [PMID 28611215]; PAQR5 (BioGRID) [PMID 28611215]; PARD3 (BioGRID) [PMID 28611215]; PARD3B (BioGRID) [PMID 28611215]; PARD6B (BioGRID) [PMID 35831314].
HNRNPL interacts with PARP1 (BioGRID/HPRD) [PMID 15848144, 35013556]; PARP10 (BioGRID) [PMID 28611215]; PARVB (BioGRID) [PMID 28611215]; PATJ (BioGRID) [PMID 28611215]; PATL1 (BioGRID) [PMID 28611215]; PAX5 (BioGRID) [PMID 28611215]; PBX1 (BioGRID) [PMID 28611215]; PBX2 (BioGRID) [PMID 28611215]; PBX3 (BioGRID) [PMID 28611215]; PCBP1 (BioGRID) [PMID 27684187]; PCBP2 (IntAct/BioGRID/HPRD) [PMID 10772858, 21623344]; PCCA (BioGRID) [PMID 28611215]; PCDH1 (BioGRID) [PMID 28611215]; PCDH11Y (BioGRID) [PMID 28611215]; PCDH18 (IntAct/BioGRID) [PMID 30021884]; PCDHB16 (BioGRID) [PMID 28611215]; PCDHGB1 (BioGRID) [PMID 28611215]; PCGF3 (BioGRID) [PMID 28611215]; PCM1 (BioGRID) [PMID 28611215]; PCNT (BioGRID) [PMID 28611215]; PCNX2 (BioGRID) [PMID 28611215]; PCNX4 (BioGRID) [PMID 28611215]; PCYOX1L (BioGRID) [PMID 28611215]; PDCD4 (BioGRID) [PMID 35831314]; PDCD6IP (BioGRID) [PMID 28611215].
HNRNPL interacts with PDE10A (BioGRID) [PMID 28611215]; PDE3B (BioGRID) [PMID 28611215]; PDE4D (BioGRID) [PMID 28611215]; PDE9A (BioGRID) [PMID 28611215]; PDHA1 (BioGRID) [PMID 26344197]; PDIA5 (BioGRID) [PMID 28611215]; PDLIM5 (BioGRID) [PMID 35831314]; PDXK (BioGRID) [PMID 28611215]; PDZD2 (BioGRID) [PMID 28611215]; PDZD8 (BioGRID) [PMID 35271311]; PEA15 (BioGRID) [PMID 28611215]; PELI2 (BioGRID) [PMID 28611215]; PEPD (BioGRID) [PMID 28611215]; PEX14 (BioGRID) [PMID 28611215]; PFKFB1 (BioGRID) [PMID 28611215]; PFKFB4 (BioGRID) [PMID 28611215]; PFKL (BioGRID) [PMID 28611215]; PHB1 (BioGRID) [PMID 27025967]; PHF14 (BioGRID) [PMID 28611215]; PHF2 (BioGRID) [PMID 28611215]; PHF6 (BioGRID) [PMID 28611215]; PHGDH (IntAct) [PMID 28877994]; PHKB (BioGRID) [PMID 28611215]; PHLDB1 (BioGRID) [PMID 28611215]; PHYKPL (BioGRID) [PMID 28611215].
HNRNPL interacts with PIAS1 (BioGRID/HPRD) [PMID 15848144, 34537242]; PIAS4 (BioGRID) [PMID 28611215]; PIH1D1 (BioGRID) [PMID 28515276]; PIK3C3 (BioGRID) [PMID 28611215]; PIK3R3 (BioGRID) [PMID 28611215]; PINK1 (BioGRID) [PMID 31300519]; PIP5K1A (BioGRID) [PMID 28611215]; PISD (BioGRID) [PMID 28611215]; PITPNM2 (BioGRID) [PMID 28611215]; PJA1 (IntAct/HPRD) [PMID 16169070]; PKD2 (BioGRID) [PMID 28611215]; PKHD1 (BioGRID) [PMID 28611215]; PKM (BioGRID) [PMID 35831314]; PKN1 (BioGRID) [PMID 28611215]; PKNOX2 (BioGRID) [PMID 28611215]; PKP3 (BioGRID) [PMID 28611215]; PLA2G6 (BioGRID) [PMID 28611215]; PLBD2 (BioGRID) [PMID 28611215]; PLCB4 (BioGRID) [PMID 28611215]; PLCG1 (BioGRID) [PMID 28611215]; PLCXD1 (BioGRID) [PMID 28611215]; PLD3 (BioGRID) [PMID 28611215]; PLEC (BioGRID) [PMID 22939629]; PLEKHA2 (BioGRID) [PMID 28611215]; PLEKHA4 (BioGRID) [PMID 31091453].
HNRNPL interacts with PLEKHA7 (IntAct) [PMID 28877994]; PLEKHG3 (BioGRID) [PMID 28611215]; PLEKHG4B (BioGRID) [PMID 28611215]; PLEKHH1 (BioGRID) [PMID 28611215]; PLEKHM1 (BioGRID) [PMID 28611215]; PLOD1 (BioGRID) [PMID 28611215]; PLPP1 (BioGRID) [PMID 28611215]; PLXDC2 (BioGRID) [PMID 28611215]; PMF1 (BioGRID) [PMID 28611215]; PMF1-BGLAP (BioGRID) [PMID 28611215]; PMPCA (BioGRID) [PMID 32877691]; PMPCB (BioGRID) [PMID 32877691]; PMS2P2 (BioGRID) [PMID 28611215]; PNPLA6 (BioGRID) [PMID 28611215]; PNPLA7 (BioGRID) [PMID 28611215]; POGLUT1 (BioGRID) [PMID 28611215]; POLG (BioGRID) [PMID 28611215]; POLK (BioGRID) [PMID 28611215]; POLR1A (BioGRID) [PMID 28611215]; POLR2A (HPRD) [PMID 16055720]; POLR2B (HPRD) [PMID 16055720]; POLR2C (HPRD) [PMID 16055720]; POLR2E (HPRD) [PMID 16055720]; POLR2J2 (BioGRID) [PMID 28611215]; POLR2J3 (BioGRID) [PMID 28611215].
HNRNPL interacts with POLR2J4 (BioGRID) [PMID 28611215]; POLR2M (HPRD) [PMID 16055720]; POLR3A (HPRD) [PMID 16055720]; POMT1 (BioGRID) [PMID 28611215]; PON2 (BioGRID) [PMID 28611215]; PORCN (BioGRID) [PMID 28611215]; POU6F2 (BioGRID) [PMID 28611215]; PPARA (BioGRID) [PMID 28611215]; PPARGC1B (BioGRID) [PMID 28611215]; PPFIA2 (BioGRID) [PMID 28611215]; PPFIBP2 (BioGRID) [PMID 28611215]; PPHLN1 (BioGRID) [PMID 28611215]; PPIE (BioGRID) [PMID 28611215]; PPM1H (BioGRID) [PMID 28611215]; PPM1K (BioGRID) [PMID 28611215]; PPP1CA (IntAct) [PMID 25593058]; PPP1CB (BioGRID) [PMID 28611215]; PPP1CC (BioGRID) [PMID 30344098]; PPP1R12A (BioGRID) [PMID 28611215]; PPP1R12B (BioGRID) [PMID 28611215]; PPP1R9A (BioGRID) [PMID 28611215]; PPP1R9B (BioGRID) [PMID 28611215]; PPP2R1B (BioGRID) [PMID 28611215]; PPP2R2A (BioGRID) [PMID 28611215]; PPP2R2B (IntAct) [PMID 19156129].
HNRNPL interacts with PPP2R2C (BioGRID) [PMID 28611215]; PPP2R3A (BioGRID) [PMID 28611215]; PPP2R3B (BioGRID) [PMID 28611215]; PPP3CA (BioGRID) [PMID 28611215]; PPP4C (BioGRID) [PMID 28611215]; PPP4R4 (BioGRID) [PMID 28611215]; PRC1 (BioGRID) [PMID 31586073]; PRDM15 (BioGRID) [PMID 28611215]; PRDX1 (BioGRID) [PMID 35831314]; PRDX6 (BioGRID) [PMID 28611215]; PRH1 (BioGRID) [PMID 28611215]; PRH2 (BioGRID) [PMID 28611215]; PRKAA2 (BioGRID) [PMID 28611215]; PRKACA (BioGRID) [PMID 35831314]; PRKACB (BioGRID) [PMID 28611215]; PRKAG1 (BioGRID) [PMID 28611215]; PRKAG2 (BioGRID) [PMID 28611215]; PRKAR1B (BioGRID) [PMID 28611215]; PRKCE (BioGRID) [PMID 28611215]; PRKCI (BioGRID) [PMID 28611215]; PRKCZ (BioGRID) [PMID 28611215]; PRKD1 (BioGRID) [PMID 28611215]; PRKDC (HPRD) [PMID 15848144]; PRKN (BioGRID) [PMID 28611215, 35256949, 35509820]; PRKRIP1 (BioGRID) [PMID 28611215].
HNRNPL interacts with PRKX (BioGRID) [PMID 28611215]; PRMT1 (BioGRID) [PMID 34728620]; PROM2 (BioGRID) [PMID 28611215]; PRORP (BioGRID) [PMID 28611215]; PRPF3 (BioGRID) [PMID 28611215]; PRPF38B (BioGRID) [PMID 28611215]; PRPF8 (HPRD) [PMID 15848144, 16055720]; PRR3 (BioGRID) [PMID 33961781]; PRR5 (BioGRID) [PMID 28611215]; PRUNE2 (BioGRID) [PMID 28611215]; PSAT1 (BioGRID) [PMID 28611215]; PSCA (BioGRID) [PMID 28611215]; PSMA1 (BioGRID) [PMID 28611215]; PSMA3 (BioGRID) [PMID 30009671]; PSMD1 (BioGRID) [PMID 28611215]; PSMD14 (BioGRID) [PMID 30745168]; PSME3 (BioGRID) [PMID 29934401]; PSMF1 (BioGRID) [PMID 28611215]; PSPC1 (BioGRID) [PMID 35271311]; PTBP1 (BIND/BioGRID/HPRD) [PMID 9563502, 10772858, 22939629, 26344197, 35271311]; PTBP2 (BioGRID) [PMID 28611215]; PTCD3 (BioGRID) [PMID 35271311]; PTDSS1 (BioGRID) [PMID 28611215]; PTEN (BioGRID) [PMID 28611215]; PTK2 (BioGRID) [PMID 28611215].
HNRNPL interacts with PTK6 (BioGRID) [PMID 28611215]; PTK7 (BioGRID) [PMID 28611215]; PTPDC1 (BioGRID) [PMID 28611215]; PTPN13 (BioGRID) [PMID 28611215]; PTPN18 (BioGRID) [PMID 28611215]; PTPN4 (BioGRID) [PMID 28611215]; PTPRB (BioGRID) [PMID 28611215]; PTPRC (BIND) [PMID 16001081]; PTPRE (BioGRID) [PMID 28611215]; PTPRG (BioGRID) [PMID 28611215]; PTPRJ (BioGRID) [PMID 28611215]; PTPRN2 (BioGRID) [PMID 28611215]; PTPRR (BioGRID) [PMID 28611215]; PTPRS (BioGRID) [PMID 28611215]; PUF60 (IntAct/BioGRID) [PMID 17353931]; PURA (BioGRID) [PMID 28611215]; PVR (BioGRID) [PMID 28611215]; PVT1 (BioGRID) [PMID 28611215]; PWWP2B (BioGRID) [PMID 28611215]; PXDN (BioGRID) [PMID 28611215]; PYHIN1 (BioGRID) [PMID 28077445]; QKI (BioGRID) [PMID 35271311]; QSER1 (BioGRID) [PMID 28611215]; RAB10 (BioGRID) [PMID 28611215]; RAB17 (BioGRID) [PMID 28611215].
HNRNPL interacts with RAB1B (BioGRID) [PMID 35831314]; RAB25 (BioGRID) [PMID 28611215]; RAB28 (BioGRID) [PMID 28611215]; RAB3IP (BioGRID) [PMID 28611215]; RAB40B (BioGRID) [PMID 28611215]; RAB5IF (BioGRID) [PMID 28611215]; RAB6B (BioGRID) [PMID 28611215]; RAB7A (BioGRID) [PMID 28611215]; RABEP1 (BioGRID) [PMID 28611215]; RABGAP1 (BioGRID) [PMID 28611215]; RAD51B (BioGRID) [PMID 28611215]; RAD52 (BioGRID) [PMID 28611215]; RAI1 (BioGRID) [PMID 28611215]; RAI14 (BioGRID) [PMID 28611215]; RALA (BioGRID) [PMID 28611215]; RALGAPA1 (BioGRID) [PMID 28611215]; RALGAPB (BioGRID) [PMID 28611215]; RALGPS1 (BioGRID) [PMID 28611215]; RALY (BioGRID) [PMID 28611215, 35271311]; RAMP1 (BioGRID) [PMID 28611215]; RANBP17 (BioGRID) [PMID 28611215]; RAP1A (BioGRID) [PMID 28611215]; RAPGEF2 (BioGRID/HPRD) [PMID 16055720, 28611215]; RARA (IntAct) [PMID 17353931]; RARS1 (BioGRID) [PMID 35831314].